# HMBOX1 (homeobox containing 1)

Organism: Homo sapiens
Source: DoRothEA
Confidence scale: A (highest, curated) to E (lowest, predicted from motifs or co-expression)

Confidence C, negative mode of regulation (27):
- CHD2 (chromodomain helicase DNA binding protein 2)
- RBPJ (recombination signal binding protein for immunoglobulin kappa J region)
- RBM39 (RNA binding motif protein 39)
- AMBRA1 (autophagy and beclin 1 regulator 1)
- PHF21A (PHD finger protein 21A)
- CYTH1 (cytohesin 1)
- CTBS (chitobiase)
- SMAD3 (SMAD family member 3)
- RICTOR (RPTOR independent companion of MTOR complex 2)
- SPIDR (scaffold protein involved in DNA repair)
- INTS6L (integrator complex subunit 6 like)
- ASPH (aspartate beta-hydroxylase)
- REV3L (REV3 like, DNA directed polymerase zeta catalytic subunit)
- ZNRF1 (zinc and ring finger 1)
- TXNRD1 (thioredoxin reductase 1)
- PDE7A (phosphodiesterase 7A)
- CDKAL1 (CDKAL1 threonylcarbamoyladenosine tRNA methylthiotransferase)
- ADCY10 (adenylate cyclase 10)
- STK17B (serine/threonine kinase 17b)
- TNRC6B (trinucleotide repeat containing adaptor 6B)
- VPS13D (vacuolar protein sorting 13 homolog D)
- KSR1 (kinase suppressor of ras 1)
- PEAK1 (pseudopodium enriched atypical kinase 1)
- NCOA4 (nuclear receptor coactivator 4)
- PDE8A (phosphodiesterase 8A)
- FOXP1 (forkhead box P1)
- KDM4C (lysine demethylase 4C)
